Disease: fetal alcohol spectrum disorder
Species: Xenopus tropicalis
Database: Alliance of Genome Resources disease annotations
Description: A specific developmental disorder and physical disorder that is characterized by physical, behavioral and learning birth defects resulting from maternal ingestion of alcohol during pregnancy.
Identifier: DOID:0050696
Synonyms: FAE (fetal alcohol effects); FASD; fetal alcohol syndrome; growth retardation, facial abnormalities, and central nervous system dysfunction
Parent terms: is a specific developmental disorder; is a alcohol-induced mental disorder; is a Fetal Diseases
Child terms with annotated genes: fetal alcohol syndrome (2); alcohol-related neurodevelopmental disorder (5); alcohol-related birth defects (3)
Evidence codes: IEA electronic annotation

Associated genes (44):
- avp (arginine vasopressin): marker via orthology, IEA based on Avp (Rno)
- c3 (complement C3): marker via orthology, IEA based on C3 (Rno)
- c5 (complement C5): marker via orthology, IEA based on C5 (Rno)
- crhr1.2 (corticotropin releasing hormone receptor 1, gene 2): marker via orthology, IEA based on Crhr1 (Rno)
- dio3 (deiodinase, iodothyronine, type 3): marker via orthology, IEA based on Dio3 (Rno)
- dnmt1 (DNA methyltransferase 1): marker via orthology, IEA based on Dnmt1 (Rno)
- drd2 (dopamine receptor D2): implicated via orthology, IEA based on Drd2 (Rno)
- ehmt2 (euchromatic histone-lysine N-methyltransferase 2): marker via orthology, IEA based on Ehmt2 (Rno)
- gabrb3 (gamma-aminobutyric acid (GABA) A receptor, beta 3): marker via orthology, IEA based on Gabrb3 (Rno)
- gabrg2 (gamma-aminobutyric acid (GABA) A receptor, gamma 2): marker via orthology, IEA based on Gabrg2 (Rno)
- grin2b (glutamate receptor, ionotropic, N-methyl D-aspartate 2B): marker via orthology, IEA based on Grin2b (Rno)
- hdac2 (histone deacetylase 2): marker via orthology, IEA based on Hdac2 (Rno)
- hdac4 (histone deacetylase 4): marker via orthology, IEA based on Hdac4 (Rno)
- hsd11b2 (hydroxysteroid (11-beta) dehydrogenase 2): marker via orthology, IEA based on Hsd11b2 (Rno)
- igf1 (insulin like growth factor 1): marker via orthology, IEA based on Igf1 (Rno)
- igf1r (insulin like growth factor 1 receptor): marker via orthology, IEA based on Igf1r (Rno)
- LOC100491968 (complement C3): marker via orthology, IEA based on C3 (Rno)
- LOC100492134 (complement C3): marker via orthology, IEA based on C3 (Rno)
- LOC100492966 (A.superbus venom factor 1): marker via orthology, IEA based on C3 (Rno)
- LOC100497196 (prolactin): marker via orthology, IEA based on Prl (Rno)
- LOC100497762 (complement C3): marker via orthology, IEA based on C3 (Rno)
- LOC100497914 (complement C3): marker via orthology, IEA based on C3 (Rno)
- LOC101734099 (complement C3): marker via orthology, IEA based on C3 (Rno)
- LOC108646250 (complement C3): marker via orthology, IEA based on C3 (Rno)
- mat2a (methionine adenosyltransferase II, alpha): marker via orthology, IEA based on Mat2a (Rno)
- mecp2 (methyl-CpG binding protein 2): marker via orthology, IEA based on Mecp2 (Rno)
- mtr (5-methyltetrahydrofolate-homocysteine methyltransferase): marker via orthology, IEA based on Mtr (Rno)
- nr3c2 (nuclear receptor subfamily 3 group C member 2): marker via orthology, IEA based on Nr3c2 (Rno)
- oprk1 (opioid receptor kappa 1): marker via orthology, IEA based on Oprk1 (Rno)
- oprl1 (opiate receptor-like 1): marker via orthology, IEA based on Oprl1 (Rno)
- pdyn (prodynorphin): marker via orthology, IEA based on Pdyn (Rno)
- per2 (period circadian regulator 2): implicated via orthology, IEA based on PER2 (Hsa)
- pnoc (prepronociceptin): marker via orthology, IEA based on Pnoc (Rno)
- pomc (proopiomelanocortin): implicated via orthology, IEA based on POMC (Hsa)
- prl (prolactin, gene 1): marker via orthology, IEA based on Prl (Rno)
- prl.2 (prolactin, gene 2): marker via orthology, IEA based on Prl (Rno)
- psmb1 (proteasome subunit beta 1): implicated via orthology, IEA based on psmb1 (Dre)
- psmc6 (proteasome 26S subunit, ATPase 6): implicated via orthology, IEA based on psmc6 (Dre)
- pten (phosphatase and tensin homolog): marker via orthology, IEA based on Pten (Rno)
- rasgrf1 (Ras protein specific guanine nucleotide releasing factor 1): marker via orthology, IEA based on Rasgrf1 (Rno)
- setd7 (SET domain containing (lysine methyltransferase) 7): marker via orthology, IEA based on Setd7 (Rno)
- slc25a12 (solute carrier family 25 member 12): marker via orthology, IEA based on Slc25a12 (Rno)
- slc6a4 (solute carrier family 6 (neurotransmitter transporter), member 4): marker via orthology, IEA based on Slc6a4 (Rno)
- ube3a (ubiquitin protein ligase E3A (human papilloma virus E6-associated protein, Angelman syndrome)): marker via orthology, IEA based on Ube3a (Rno)

Further genes annotated to more specific terms (10):
- ank3 (ankyrin 3, node of Ranvier (ankyrin G))
- arhgef10 (Rho guanine nucleotide exchange factor 10)
- rhoa.2 (ras homolog gene family, member A, gene 2)
- rhoc (ras homolog family member C)
- rps6ka1 (ribosomal protein S6 kinase A1)
- slc13a2 (solute carrier family 13 member 2)
- slc13a5 (solute carrier family 13 member 5)
- tmcc1 (transmembrane and coiled-coil domain family 1)
- tmcc2 (transmembrane and coiled-coil domain family 2)
- tmcc3 (transmembrane and coiled-coil domain family 3)
